Organism: Bos taurus
Source: Gene Ontology annotations
Aspect: biological process
Evidence codes: IEA electronic annotation; ISS sequence or structural similarity

Genes annotated directly (4):
- TBX21 (T-box transcription factor 21): involved in, IEA
- IL1B (interleukin 1 beta): involved in, IEA; ISS
- IL18 (interleukin 18): involved in, ISS
- IL18R1 (interleukin 18 receptor 1): involved in, IEA

GO term: positive regulation of T-helper 1 cell cytokine production
Any process that activates or increases the frequency, rate or extent of T-helper 1 cell cytokine production.
Identifier: GO:2000556
Synonyms: positive regulation of Th1 cell cytokine production
Parent terms: is a positive regulation of T cell cytokine production; is a positive regulation of T-helper 1 type immune response; is a regulation of T-helper 1 cell cytokine production
Regulates: positively regulates T-helper 1 cell cytokine production
